Mef2d (myocyte enhancer factor 2D) (part 2 of 2)
Mus musculus, UniBind robust binding sites

Method: ChIP-seq peaks with a well-placed motif match, within 1000 bases of a transcription start site; from most of the collection's experiments

Genes with a site, most supported first, continued:
Ccdc47 Ftsj3 Psmc5 Kpna2 Nol11 Cacng1 Gm11656 Rgs9 ENSMUSG00000099630 Wipi1 Prkar1a Abca8b 4932435O22Rik Rpl38 Fdxr Foxj1 Prpsap1 Snhg16 Birc5 Socs3 Rptor ENSMUSG00000043993 Cenpx Lrrc45 Slc16a3
Gm11866 Efr3b 2900045O20Rik Gm48774 Mycn Rps7 Myt1l Gm24922 Ahr Gm48236 Ankmy2 Gm18442 Gm1818 Strn3 ENSMUSG00000112063 Nubpl Mipol1 Prps1l3 Mia2 Lrr1 Nemf ENSMUSG00000099250 ENSMUSG00000105145 ENSMUSG00000105398 5830428M24Rik
Actr10 ENSMUSG00000113278 ENSMUSG00000113143 Gm26709 Snapc1 Zbtb1 Zbtb25 Atp6v1d Eif2s1 Vti1b Exd2 Srsf5 ENSMUSG00000112880 Synj2bp Med6 Gm47748 ENSMUSG00000113776 Ltbp2 D030025P21Rik Gm47819 Sptlc2 Slirp ENSMUSG00000079036 Rpl17-ps2 Gm47109
Gm26839 Psmc1 Gm10433 Gm48296 Calm1 Atg2b Gskip Mir3071 Mir136 Hsp90aa1 Gm26912 Ankrd9 ENSMUSG00000097081 Trmt61a Klc1 Adss1 Ptprn2 Sp4 Net1 ENSMUSG00000053499 Gm35413 Wdr37 Actn2 Ggps1 Arid4b
Zkscan3 Zscan26 Zkscan4 Mir1983 Zfp184 Gm11280 C230035I16Rik H4c8 Gm11335 H1f2 H2bc3 H2ac5-ps ENSMUSG00000106595 ENSMUSG00000113216 E2f3 Gm6093 Gm47916 Nqo2 Rpp40 Gm48746 ENSMUSG00000100760 Gm47732 ENSMUSG00000100022 Tfap2a Gm47067
Nol7 Gm2233 Gm27007 Mylip ENSMUSG00000113987 ENSMUSG00000087913 Fam8a1 A930002C04Rik Susd3 Tes3-ps Cenpp Nol8 Higd2a Nop16 5330429C05Rik B230219D22Rik Ubqln1 Gm47602 Ercc6l2 Zfp367 Gm47513 Slc71a2 Zfp58 Zfp738 Srd5a1
Nsun2 Ice1 Gm48155 ENSMUSG00000114372 ENSMUSG00000050334 Tmem167 Xrcc4 Atg10 Rasgrf2 Pde8b Zbed3 Gm48730 Gfm2 Nsa2 Tnpo1 Gm47052 ENSMUSG00000114414 2310020H05Rik Gm47158 Bdp1 Gtf2h2 Cdk7 Pik3r1 Gm47849 Gm47851
Trappc13 Trim23 Shld3 ENSMUSG00000042590 Gm48370 Gm48600 Atxn7 Gm31517 Ube2e1 ENSMUSG00000083606 Ppp3cb 1810062O18Rik Usp54 ENSMUSG00000099966 Dusp13b ENSMUSG00000084940 Gm23502 C130012C08Rik ENSMUSG00000098542 Polr3a Arf4 ENSMUSG00000090861 Asb14 Tasor Cacna2d3
Lrtm1 Actr8 Gm47570 Rft1 Sfmbt1 Nek4 Uqcc5 Tnnc1 ENSMUSG00000115813 Gm49024 Prxl2a Gmfb Samd4 ENSMUSG00000115100 Gm18811 Gch1 ENSMUSG00000021846 Otx2 Gm49152 Tep1 Gm26782 Ang2 Slc39a2 Mettl3 Oxa1l
ENSMUSG00000040840 Acin1 1700123O20Rik Slc7a8 Myh7 Pspc1 Lats2 Shisa2 Amer2 ENSMUSG00000101797 Mipep Mipepos Tnfrsf19 Dleu2 Neil2 Rp1l1 Hmbox1 Ints9 Kctd9 Nudt18 Tpt1 Gm4285 4930431P22Rik Kbtbd6 Sugt1
Diaph3 Gm9275 Klf12 Gm41231 Obi1 Dct Mbnl2 Gm49031 Oxct1 ENSMUSG00000087221 Wdr70 Nadk2 Amacr Gm5468 Myo10 Marchf6 Cmbl Pabpc1 Gm15941 Gm35019 Rrm2b ENSMUSG00000115249 Klf10 Gm49077 Baalc
Rspo2 Zhx2 Gm16006 Ntaq1 Tmem71 Phf20l1 ENSMUSG00000091412 Ndrg1 1700012I11Rik ENSMUSG00000095149 Slc45a4 Gm6569 Arc Scrib ENSMUSG00000115332 Exosc4 Dgat1 Vps28 Tonsl Gm17271 Mb ENSMUSG00000116413 Pvalb Lgals1 Nol12
Triobp Tmem184b Csnk1e Ddx17 Josd1 Atf4 Tnrc6b Rangap1 Pacsin2 Lrrk2 Yaf2 Senp1 ENSMUSG00000097150 Ccdc184 Ccnt1 ENSMUSG00000091050 Drc2 Tuba1c C1ql4 Prpf40b Atf1 Pou6f1 Gm49492 Slc4a8 Mir1941
Krt73 Rarg Pfdn5 Prr13 Npff ENSMUSG00000052414 Atf7 Gm4544 Hoxc12 Hoxc10 Gm10830 ENSMUSG00000101356 Cbx5 Hnrnpa1 Pde1b Zfp263 ENSMUSG00000093262 Ubald1 Sec14l5 Carhsp1 Clec16a Mzt2 Fgd4 Mapk1 Rimbp3
Lztr1 Thap7 Gm49785 Gm6048 Prodh Septin5 Gm49601 Cdc45 Ufd1 Ap2m1 Alg3 Eef1akmt4 Eef1ece2 Ephb3 Gm16863 Tra2b Gm26447 Gm24201 Gm24616 Snora81 ENSMUSG00000104599 Fgf12 Hes1 Lsg1 Xxylt1
Tnk2os Lmln Wdr5b Lrrc58 Arhgap31 Gm15712 Tigit Naa50 Atp6v1a Plcxd2 Cblb Tomm70a Nit2 ENSMUSG00000097876 Arl6 Gm11146 Mrpl39 Adamts1 Usp16 Son Gart Smim11 Runx1 Hlcs Vps26c
Dyrk1a B230307C23Rik ENSMUSG00000097874 ENSMUSG00000023795 Arid1b T2 Airn Prdm9 Rgmb ENSMUSG00000043801 Riok2 Gm53028 Lnpep Zfp677 9330136K24Rik Zfp994 6330415G19Rik Mmp25 Hcfc1r1 Elob Tbc1d24 Eci1 Antkmt Luc7l Dusp1
Ergic1 Lemd2 Tead3 Fkbp5 Srpk1 Srsf3 Gm16196 BC004004 Pi16 Pim1 Gm26885 Gm50016 ENSMUSG00000103207 Gm50245 Glo1 Abcg1 Pknox1 Gm50108 Gm49999 Akap8 Wiz Zfp952 Zfp101 Zbtb22 ENSMUSG00000092512
AA388235 Col11a2 Brd2 Gm50336 Dxo Whr1 Neu1 Hspa1l Hspa1a D17H6S53E Gm20522 Apom Ddx39b Gm22589 Ier3 Mdc1 Nrm ENSMUSG00000092556 ENSMUSG00000117011 Hsp90ab1 Mad2l1bp Pex39 Trerf1 Ccnd3 Tfeb
Foxp4 Sgo1 Yju2 Gm16712 Mpnd Sema6b Dpp9 Fem1a Ticam1 Ptprs Ranbp3 Clpp Gtf2f1 ENSMUSG00000109739 Slc25a23 Pja2 4930583I09Rik ENSMUSG00000117296 Mtcl1 Gm36201 Gm49949 Tgif1 Myl12a Gm31645 Gm50020
Strn Srsf7 Ttc39d Rpl21-ps7 Zfp36l2 Ppm1b 1110020A21Rik Six3 Gm28528 Srbd1 Prkce Rhoq Socs5 Msh2 Mettl4 2700099C18Rik Gm23102 Gm6225 Mtpap Jcad ENSMUSG00000063087 ENSMUSG00000117519 Gjd4 Ccny Cabyr
Gm29992 Kctd1 Nol4 Ino80c Galnt1 Slc25a46 ENSMUSG00000092124 ENSMUSG00000117730 Brd8 Kif20a Reep2 Snora74a ENSMUSG00000104863 Prob1 ENSMUSG00000100320 C330008A17Rik Pfdn1 Zmat2 Pcdhac2 Gm10544 Spry4 ENSMUSG00000118257 Fgf1 Arhgap26 Gm15334
Kctd16 ENSMUSG00000117674 Tcerg1 Dpysl3 Mcc Fem1c Gm19466 Cep120 9330117O12Rik Prrc1 Ccdc192 1700066O22Rik Ppargc1b Nedd4l Gm50118 Afg3l2 Spire1 Ptpn2 Smad7 Gm20544 Ark2n ENSMUSG00000056682 Haus1 Setbp1 ENSMUSG00000117842
4930592I03Rik Tshz1 Cndp2 Dok6 Kmt5b Doc2g Syt12 Bbs1 Peli3 Yif1a Kat5 ENSMUSG00000043488 Slc25a45 Cdc42ep2 Capn1 Gm50198 Men1 Rasgrp2 Rtn3 Wdr74 Snora57 1810009A15Rik Mir5136 Gm49416 Tut1
Incenp ENSMUSG00000118100 Tmem138 Cyb561a3 A430093F15Rik Tmem109 Prpf19 Mrpl16 Rorb Tjp2 Pabir1 Pgm5 Smarca2 Pum3 Rfx3 Slc1a1 Ak3 ENSMUSG00000100075 Gm26046 Sgms1 Sgms1os1 Minpp1 Gm54639 Ifit2 A830019P07Rik
ENSMUSG00000087579 Cpeb3 Marchf5 Myof Fra10ac1 Avpi1 Dnmbp Slf2 Btrc ENSMUSG00000114673 Fbxw4 Pprc1 Gm50306 Trim8 Neurl1a Gsto2 Xpnpep1 Smc3 Gm50402 Pdcd4 Shoc2 Zdhhc6 Tcf7l2 Gm32492 Ablim1
Emx2 Emx2os Grk5 Gm13184 Sephs1 Gm37811 Hacd1 Arl5b Nsun6 Skida1 Gm13380 Yme1l1 Mastl Tubb4b Ajm1 Rexo4 Rxra F730016J06Rik Ttf1 Mir133c Coq4 Trub2 Ptpa ENSMUSG00000075416 ENSMUSG00000090157
Gm24165 Stxbp1 Ralgps1 Dab2ip Psmb7 ENSMUSG00000085201 Ppp6c Orc4 Mbd5 Epc2 Rbms1 Grb14 Cobll1 Csrnp3 Ssb Sp3 Sp3os Mrpl23-ps1 Mtx2 Nfe2l2 E030042O20Rik Gm13656 Ift70b Rbm45 ENSMUSG00000105724
Ube2e3 Neurod1 Gm13684 ENSMUSG00000099206 Agbl2 Ptpmt1 ENSMUSG00000091037 Slc39a13 Harbi1 Atg13 Phf21a Lrrc4c Gm10801 Gm10800 A930006I01Rik Nat10 Gm13878 Gm13912 Lpcat4 Nop10 Slc12a6 Ryr3 Arhgap11a Dph6 Gm13972
Meis2 Fam98b Eif2ak4 ENSMUSG00000084028 Rad51 Ndufaf1 Pla2g4e ENSMUSG00000087555 AV039307 Ttbk2 Ckmt1 Hypk Serinc4 Spg11 ENSMUSG00000079966 Duoxa1 Bloc1s6 Bloc1s6os Shc4 Mtln Polr1b AI847159 Pced1a Shld1 ENSMUSG00000082849
Mkks Slx4ip Gm56450 Snx5 Mgme1 Kat14 Pet117 Gm14092 Naa20 Apmap Fam110a Gm14164 Ahcy ENSMUSG00000109877 Ncoa6 Mmp24os1 Cep250 Cnbd2 Blcap Gm23463 Ctnnbl1 Vstm2l Gm14205 Plcg1 Chd6
Gm45447 Zswim1 Trp53rka Kcnb1 1110018N20Rik A530013C23Rik Taf4 4921531C22Rik Cables2 Dido1 Arfgap1 Eef1a2 Prpf6 Pcmtd2 Hey1 ENSMUSG00000102834 Rbis Armc1 Trim55 BC002189 Cp Ect2 1700125G22Rik Nceh1 Pld1
Rpl22l1 ENSMUSG00000103827 Skil Pik3ca Gm37123 Pex5l ENSMUSG00000098795 Sox2ot ENSMUSG00000098254 Gm21388 Ccna2 Pgrmc2 Jade1 Setd7 5031434O11Rik Gm38200 Foxo1 Gm30292 Cog6 Ufm1 Dclk1 Nbea Serp1 Eif2a ENSMUSG00000106553
Mbnl1 Gm38280 4931440P22Rik Shox2 Ift80 Smc4 Ctso Gm45790 Kirrel1 Arhgef2 Fdps ENSMUSG00000105204 Scamp3 Tpm3 Gm43595 ENSMUSG00000105708 Pi4kb Vps72 Gabpb2 Gm16740 Arnt Mcl1 Rprd2 Vps45 Sf3b4
ENSMUSG00000097204 Gm42743 Gm20628 H2bc18 Prkab2 Zfp697 Dennd2c Gm25199 Slc16a1 Rbm15 Gnat2 Amigo1 Sypl2 ENSMUSG00000105961 Extl2 Slc30a7 Gm42892 Alg14 Bcar3 Gm43009 Gm42515 Ank2 C230031I18Rik Gm43652 Egf
Ints12 Gstcd Ppp3ca Lamtor3 Gm43689 1110002E22Rik Adh5 Unc5c ENSMUSG00000089737 Pdlim5 Lmo4 Selenof Hs2st1 Clca3a2 Gm22078 Spata1 Gm25056 Fubp1 Dnajb4 Nexn Miga1 Rabggtb ENSMUSG00000065463 Gm43400 ENSMUSG00000090114
Negr1 Lyn ENSMUSG00000083186 Plag1 Chchd7 Rab2a Chd7 Fsbp Gem Tmem67 Rbm12b2 Pou3f2 Bach2 ENSMUSG00000087049 Rars2 Orc3 Ubap1 Atosb Tln1 Creb3 Clta Frmpd1 Shb Nr4a3 Tex10
Zfp189 Mrpl50 Smc2 Smc2os Fsd1l Fktn Gm12478 Gm29067 Klf4 Dnajc25 ENSMUSG00000092345 Prpf4 Cdc26 Tnc Gm11216 Ptprd Nfib ENSMUSG00000096801 Ccdc171 ENSMUSG00000086413 Rraga Dennd4c ENSMUSG00000085835 Gm12801 E130102H24Rik
Dnajc6 Pde4b Mier1 Dnai4 Ttc4 Gm12802 Tmem59 Tceanc2 Czib Slc1a7 Tut4 Orc1 Prpf38a Txndc12 Btf3l4 Kti12 Faf1 Mknk1 Nsun4 Lrrc41 Uqcrh ENSMUSG00000028700 ENSMUSG00000028698 Mast2 Ccdc163
Mmachc Hpdl Hectd3 ENSMUSG00000095676 Eri3 Dmap1 Med8 Szt2 Ybx1 Gm37817 Scmh1 Ppt1 Pabpc4 Zfp362 Yars1 S100pbp Sync A930031H19Rik ENSMUSG00000077323 Gm28872 Trnau1ap Sesn2 Ppp1r8 Ahdc1 Slc9a1
Mir5122 Hmgn2 Cep85 Cnksr1 Trim63 Nipal3 Srsf10 Fuca1 Hnrnpr Kdm1a ENSMUSG00000101493 Pink1 ENSMUSG00000098364 Aldh4a1 Igsf21 Crocc Fbxo42 Plekhm2 Dnajc16 Casp9 Lrrc38 Pramel12 Dhrs3 Pgd Gm16188
Rere Thap3 Tas1r1 Rpl22 Lrrc47 Tnfrsf4 Samd11 ENSMUSG00000111895 Abcb1b Gm5106 Gm42451 Phtf2 Tmem60 Fam185a Ccdc146 Rint1 Smarcd3 Prkag2 1700096K18Rik ENSMUSG00000059244 Xrcc2 Rbm33 ENSMUSG00000105032 Gm43386 Agbl5
Ost4 Cgref1 Slc4a1ap Supt7l Ppp1cb Gm43312 Uvssa Tmem129 Tacc3 Nat8l Poln Haus3 Dok7 Ablim2 2210406O10Rik Tbc1d14 Crmp1 Zbtb49 Lyar Rab28 ENSMUSG00000107259 Prom1 ENSMUSG00000105519 Med28 Slit2
Ppargc1a ENSMUSG00000106808 Tbc1d19 Tbc1d1 C030018K13Rik ENSMUSG00000093029 ENSMUSG00000107050 Gm42646 Gm43004 Gm22929 Limch1 Atp8a1 Gm5108 Cnga1 Fip1l1 Lnx1 ENSMUSG00000107061 Tecrl Utp3 Adamts3 Ccng2 Antxr2 Gm42759 Fgf5 ENSMUSG00000089809
Gm17092 Tmem150c ENSMUSG00000087611 ENSMUSG00000097877 Gbp11 Rps15a-ps5 Btbd8 Evi5 Gm9850 Mtf2 Pgam5 1700028D13Rik Ficd Kctd10 Ube3b Tchp Gm13831 Triap1 Gatc Gm14508 Fbxo21 ENSMUSG00000088085 Fbxw8 Ddx54 Rita1
Ptpn11 Gm42917 Cux2 Gm15842 Vps29 Rad9b Anapc7 Psmd9 Mlxip Kntc1 Rsrc2 Denr Hip1r Ogfod2 ENSMUSG00000085433 Arl6ip4 Pitpnm2os2 Cdk2ap1 Aacs Adgrd1 Chchd2 Nupr2 Tyw1 Gm43483 Gtf2i
Nsun5 ENSMUSG00000092402 Plod3 Znhit1 Slc12a9 Zscan21 Cnpy4 Taf6 Fam20c Sun1 Eif3b Ttyh3 Sdk1 Radil Tnrc18 Actb Zfp12 Zfp655 Pan3 Gm43460 Gm42791 5930430L01Rik Gm42787 Stard13 Gngt1
Glcci1 Coxfa4 Samtor Ppp1r3a Tspan12 Gm30270 Ing3 C130093G08Rik Asb15 Pot1a Snd1 Lrrc4 Rbm28 Irf5 Tnpo3 Zc3hc1 Klhdc10 Mir29b-1 Mir29a Akr1b10 Tmem140 Fmc1 Ssbp1 Gm38294 Tcaf2
Gm35216 Cntnap2 Rny3 Rny1 Gm22122 Malsu1 Snx10 Hoxa9 ENSMUSG00000102373 Creb5 Chn2 ENSMUSG00000086946 Scrn1 Aqp1 Lsm5 Gm45193 n-R5s162 Gadd45a E230016M11Rik Kdm3a Mrpl35 Immt Gm44771 Sh2d6 Tgoln1
Suclg1 Wbp1 Ino80b Spr Cct7 Pradc1 Dusp11 4930553P18Rik Gm44090 Timcc Tia1 ENSMUSG00000093162 Antxr1 Gm44414 Gm43937 Abtb1 Gm15612 Gm44207 Prickle2 ENSMUSG00000045095 Lrig1 Kbtbd8 ENSMUSG00000085413 Tafa1 Tmf1
Arl6ip5 Mitf Gm43947 Gm44169 Gm44295 Sumf1 Creld1 Snora7a ENSMUSG00000092625 Depp1 Zfp637 Hnrnpf Gm43863 Fxyd4 Bms1 Wnk1 Ccdc77 Cecr2 Slc2a3 Gm5112 Phb2 Emg1 Spsb2 Mrpl51 Ncapd2
Gm19065 2310001H17Rik Smim10l1 Borcs5 Crebl2 Cdkn1b Ddx47 Atf7ip Gm44140 H4c16 Gm43969 Slco1a6 Gm26666 Gm43909 Amn1 Cacng6 3300002P13Rik Leng1 Gm15929 Rps9 Kmt5c Isoc2b U2af2 Gm45133 Zfp444
Zfp606 Zscan22 Rps5 1810019N24Rik Trim28 Mzf1 Nop53 ENSMUSG00000093249 Napa Zc3h4 Tmem160 Gm29442 Fbxo46 Qpctl Snrpd2 Ercc1 Ppp1r37 Lncob1 Nectin2 Pvr ENSMUSG00000090075 Zfp108 ENSMUSG00000088354 Zfp428 Rps19
Gsk3a Hnrnpul1 Rab4b Timm50 Plekhg2 Pak4 Gm44702 Ryr1 Ggn Gm44954 Mir1964 Zfp27 Mir7668 Zfp260 Zfp146 Gm5113 Capns1 1700020L13Rik Wdr62 Haus5 Gm21982 Uba2 Garre1 Pdcd5 Zfp536
Zfp619 Zfp719 1700028J19Rik 2410002F23Rik Gm28496 Josd2 Nr1h2 Vrk3 Zfp473 Med25 Rras Ppfia3 Mtag2 Mamstr ENSMUSG00000110357 Dbp Tmem143 Syngr4 Gm17984 Ube3a ENSMUSG00000096328 Mtmr10 Gm45212 ENSMUSG00000086232 Lrrk1
B130024G19Rik Gm44686 Gm7580 Sv2b 1500012K07Rik Mrps11 Mrpl46 Mir7-2 Polg ENSMUSG00000108599 Rccd1 Unc45a Hddc3 Ap3b2 2900076A07Rik Whamm Hdgfl3 Gm44916 ENSMUSG00000084462 4933406J10Rik Mesd Gm44704 Prss23 Eed E230029C05Rik
Gm44860 Gm45220 Ndufc2 Emsy Plekhb1 Pgap2 Trim3 Lmo1 Dennd2b Ipo7 Wee1 ENSMUSG00000099803 Psma1 1110004F10Rik ENSMUSG00000087621 Xylt1 Gm45153 Gm44652 Eef2k Polr3e Tbx6 Tlcd3b Fimp1 Ino80e Hirip3
Sephs2 Gm44729 Zfp688 Prr14 Gm45204 Stx4a Zfp646 ENSMUSG00000108614 Edrf1 Dhx32 C030029H02Rik Ppp2r2d Mapk1ip1 Pwwp2b Bet1l Ric8a Gm45785 Cox8b Cracr2b Cd151 Gm10575 Ifitm10 Ctsd Lsp1 Prr33
Gm49394 Th Nap1l4 Tnfrsf23 Shank2 LTO1 Bc1 Pnpla6 Xab2 Pet100 Evi5l Gm44844 Ing1 Mcf2l Mir9768 Upf3a Cln8 Vps36 Smim19 Slc20a2 Ank1 Letm2 ENSMUSG00000043794 Nsd3 Plpp5
Got1l1 ENSMUSG00000097776 Ppp2cb Dusp4 Asah1 Ufsp2 Cfap96 Ing2 ENSMUSG00000074357 Spcs3 Sap30 Mfap3l ENSMUSG00000109930 Gm16178 Marchf1 Tma16 Ndufa13 Tmem161a ENSMUSG00000087408 ENSMUSG00000080058 Arrdc2 Ccdc194 Nxnl1 Slc27a1 Zfp617
Zfp961 Calr3 1700030K09Rik Gm45714 Zfp827 Mmaa Scoc Adgrl1 Asf1b Gm10644 Samd1 Mri1 Gcdh Wdr83 Wdr83os Gm27016 Zfp423 Gm45640 Rpgrip1l Fto ENSMUSG00000090778 ENSMUSG00000110274 Rrad E2f4 Exoc3l
Tmem208 Fbxl9 Slc9a5 Tsnaxip1 Ranbp10 Slc7a6 Ddx19a Aars1 Exosc6 Mir1957b Bcar1 Cfdp1 Mon1b Cmc2 Cenpn Klhl36 Zdhhc7 A130014A01Rik Gse1 Banp Gm27011 Zfpm1 Trhr2 Rnf166 Ctu2
Trappc2l Galns Spire2 Tubb3 Acta1 Agt Fam89a Cwf19l2 Fam76b Sesn3 Chordc1 Zfp317 Ppan Slc44a2 Ilf3 Smarca4 Plppr2 Zfp809 Herpud2 Gm29642 Prdm10 4930517E14Rik Ets1 Dcps Srpra
Foxred1 Pus3 ENSMUSG00000087047 Gm48114 ENSMUSG00000111504 Grik4 Rps25 Trappc4 Gm47205 Ddx6 Phldb1 Gm47239 Dscaml1 4833428L15Rik Gm47160 Usp28 Gm47543 4930550C14Rik Sin3a Cplx3 Csk Gm47174 Stoml1 ENSMUSG00000103486 ENSMUSG00000095956
Anp32a Fem1b Calml4 ENSMUSG00000094201 2300009A05Rik Gm16759 Tipin Pdcd7 Ubap1l Kbtbd13 Ciao2a ENSMUSG00000098412 Gm19353 ENSMUSG00000095555 Ccpg1 Pierce2 Pigb Pigbos1 Leo1 Gm26903 ENSMUSG00000065037 C920006O11Rik Col12a1 Cox7a2 Tent5a
ENSMUSG00000094179 Snhg5 Zfp949 Gm10634 Mthfsl ENSMUSG00000101357 Slc9a9 Atr 1700065D16Rik Pccb ENSMUSG00000099373 6430571L13Rik Hyal2 Gm9917 Hyal1 Slc38a3 Impdh2 Ndufaf3 ENSMUSG00000103103 Wdr6 Ip6k2 Gm23034 Slc26a6 Gm7628 Cdc25a
Cspg5 Mir6236 Pth1r Prss44 Fbxl2 Gpd1l Azi2 Eif1b D830035M03Rik 5830454E08Rik Gm47092 Nktr Snrk Abhd5 Zkscan7 Gm47146 1110059G10Rik Kif15 Ppp2r3d Hdac6 Rbm3 Rbm3os Ndufb11 Rbm10 Cdk16
Upf3b Nkap Stag2 Gm37564 Rtl8c Rtl8b Fhl1 F8a Slc6a8 Flna Emd Rpl10 Ikbkg G6pdx ENSMUSG00000088278 Tmem47 Pcyt1b Zfx Snx12 Itgb1bp2 Ogt Hdac8 Atp7a Apool Gla
Hnrnph2 Gprasp1 Armcx5 Bex1 Tceal7 Dnaaf6 Nup62cl Tsc22d3 Gucy2f Acsl4 Gnl3l Phf8 Ribc1 Smc1a Gpm6b Gm1720 Kdm5d
